PLA2G12A (Homo sapiens): relations recorded in MSigDB transcription factor motif sets

PLA2G12A has its expression controlled by ESRRA; MIF.